Set: PMC3203219__F1
Species: Homo sapiens
Database: Harmonizome dataset PFOCR Pathway Figure Associations 2023
Description: Costimulatory pathways relevant in transplantation (Pathway Figure Optical Character Recognition, )
Study: PMC3203219
Link: https://pfocr.wikipathways.org/figures/PMC3203219__F1.html
Set type: pathway

Genes (8):
APC BTLA CD28 CD40 CD70 CD80 CD86 ICOS
